GO term: cardiac muscle cell development
Species: Gallus gallus
Database: Gene Ontology annotations
Description: The process whose specific outcome is the progression of a cardiac muscle cell over time, from its formation to the mature state.
Identifier: GO:0055013
Synonyms: cardiac muscle fiber development; cardiac muscle fibre development; cardiomyocyte cell development; heart muscle cell development
Parent terms: is a striated muscle cell development; is a cardiac cell development; part of cardiac muscle cell differentiation
Child terms with annotated genes: cardiac myofibril assembly (10); atrial cardiac muscle cell development (2); ventricular cardiac muscle cell development (3); cardiac pacemaker cell development (6)
Aspect: biological process
Evidence codes: IBA biological aspect of ancestor; IEA electronic annotation; IEP expression pattern; ISS sequence or structural similarity

Genes annotated directly (3):
- MYH11 (myosin, heavy chain 11, smooth muscle): involved in, IEA; ISS
- PROX1 (prospero homeobox 1): involved in, IEP PMID:15232737
- ALPK3 (alpha kinase 3): involved in, IBA

Genes annotated directly: involved in, IEA (9):
A0A8V0ZUU8, ACTN2, ALPK2, ASB2, MYLK, NKX2-5, OBSCN, PRICKLE1, TCAP

Further genes annotated to more specific terms (16):
BMP10, BMPR1A, CSRP3, FHL2, FHOD3, ISL1, MAML1, MYLK3, NEB, NEBL, NRAP, P29616, PDGFRB, TBX18, TBX3, TBX5
